GO term: viral translational frameshifting
Species: Rattus norvegicus
Database: Gene Ontology annotations
Description: A process which occurs during viral translation, which involves a translational recoding mechanism called programmed ribosomal frameshifting. This causes the ribosome to alter its reading of the mRNA to an a different open reading frame to produce alternate viral proteins.
Identifier: GO:0075523
Synonyms: ribosomal frameshifting involved in viral translation
Parent terms: is a viral process; part of viral translation
Aspect: biological process
Evidence codes: ISO sequence orthology; ISS sequence or structural similarity

Genes annotated directly (1):
- Shfl (shiftless antiviral inhibitor of ribosomal frameshifting): involved in, ISS; ISO
